glycerophospholipid phospholipase A1 activity
Mus musculus, Gene Ontology annotations

Catalysis of the reaction: a 1,2-diacyl-sn-glycero-3-phospholipid + H2O = a 2-acyl-sn-glycero-3-phospholipid + a fatty acid + H+. Note that the substrate has a diacyl group attached to the glycerol group.

Identifier: GO:0008970
Parent terms: is a A1-type glycerophospholipase activity
Aspect: molecular function
Evidence codes: IBA biological aspect of ancestor; IDA direct assay; IEA electronic annotation; ISO sequence orthology; ISS sequence or structural similarity

Genes annotated directly (8):
- Pla2g4b (phospholipase A2, group IVB (cytosolic)): enables, ISO
- Pnliprp2 (pancreatic lipase-related protein 2): enables, IBA
- Pla2g15 (phospholipase A2, group XV): enables, IDA PMID:16837646; IEA; ISO
- Plaat3 (phospholipase A and acyltransferase 3): enables, IDA PMID:19047760; IDA PMID:22134920; IEA; IBA; 1 more
- Lipg (lipase G, endothelial type): enables, IEA; ISS; IBA; ISO; 1 more
- Pnlip (pancreatic lipase): enables, IBA
- Pnliprp1 (pancreatic lipase related protein 1): enables, IBA
- Pla1a (phospholipase A1 member A): enables, IDA (occurs in sperm) PMID:23943622; IBA; IEA

Genes annotated directly: enables, IEA; ISS; IBA; ISO (5):
- Abhd3 (abhydrolase domain containing 3)
- Plaat5 (phospholipase A and acyltransferase 5)
- Plaat1 (phospholipase A and acyltransferase 1)
- Lpl (lipoprotein lipase)
- Lipc (lipase C, hepatic type)

Genes annotated directly: enables, IEA (6):
- Abhd16b (abhydrolase domain containing 16B)
- Aspg (asparaginase)
- Ddhd1 (DDHD domain containing 1)
- Ddhd2 (DDHD domain containing 2)
- Pla2g4f (phospholipase A2, group IVF)
- Pnpla8 (patatin-like phospholipase domain containing 8)
